# mmu-miR-6365

Organism: Mus musculus
Source: DIANA-TarBase v9

Targets supported by HITS-CLIP (3):
Nelfb, Bag4, Stxbp5
